GO Biological Process Annotations 2015
Organism: Homo sapiens
Source: Harmonizome

dendritic spine development: ACSL4, EPHB1, EPHB2, EPHB3, SLC9A6, SRGAP2
  The process whose specific outcome is the progression of the dendritic spine over time, from its formation to the mature structure. A dendritic spine is a protrusion from a dendrite and a specialized subcellular compartment involved in synaptic transmission. (Gene Ontology, GO_0060996)
heme a metabolic process: COX10, COX15
  The chemical reactions and pathways involving heme a, a derivative of heme found in cytochrome aa3. (Gene Ontology, GO_0046160)
cervix development: LHX1, WNT5A
  The reproductive developmental process whose specific outcome is the progression of the cervix over time, from its formation to the mature structure. (Gene Ontology, GO_0060067)
adenine metabolic process: APRT, HPRT1, PRTFDC1
  The chemical reactions and pathways involving adenine, 6-aminopurine, one of the five main bases found in nucleic acids and a component of numerous important derivatives of its corresponding ribonucleoside, adenosine. (Gene Ontology, GO_0046083)
diadenosine polyphosphate metabolic process: GARS1, KARS1, NUDT3
  The chemical reactions and pathways involving diadenosine polyphosphate, a derivative of the nucleoside adenosine with phosphate groups attached. (Gene Ontology, GO_0015959)
rrna base methylation: METTL15, METTL16
  The addition of a methyl group to an atom in the nucleoside base portion of a nucleotide residue in an rRNA molecule. (Gene Ontology, GO_0070475)
glucosylceramide metabolic process: ALDH5A1, CLN3, GBA1, GBA2, UGCG
  The chemical reactions and pathways involving glucosylceramides, any compound formed by the replacement of the glycosidic hydroxyl group of a cyclic form of glucose by a ceramide group. They are neutral glycolipids containing equimolar amounts of fatty acid, glucose, and sphingosine or a sphingosine derivative. (Gene Ontology, GO_0006678)
scf complex assembly: CAND1, CAND2
  The aggregation, arrangement and bonding together of a set of components to form the SKP1-Cullin/Cdc53-F-box protein ubiquitin ligase (SCF) complex. (Gene Ontology, GO_0010265)
membrane raft localization: CD2, DOCK2, MAL, RALA
  Any process in which membrane rafts are transported to, or maintained in, a specific location. Membrane rafts are small (10-200 nm), heterogeneous, highly dynamic, sterol- and sphingolipid-enriched membrane domains that compartmentalize cellular processes. (Gene Ontology, GO_0051665)
wax metabolic process: AWAT2, FAR1
  The chemical reactions and pathways involving wax, a compound containing C16 and C18 fatty acids. (Gene Ontology, GO_0010166)
pallium development: FGF8
  The process whose specific outcome is the progression of the pallium over time, from its formation to the mature structure. The pallium is the roof region of the telencephalon. (Gene Ontology, GO_0021543)
integrin activation: COL16A1, FERMT2, FERMT3, FN1, ITGB1BP1, MZB1
  The aggregation, arrangement and bonding together of an integrin, a heterodimeric adhesion receptor formed by the non-covalent association of particular alpha and beta subunits, that lead to the increased affinity of the integrin for its extracellular ligands. (Gene Ontology, GO_0033622)
hindgut development: IFT172
  The process whose specific outcome is the progression of the hindgut over time, from its formation to the mature structure. The hindgut is part of the alimentary canal that lies posterior to the midgut. (Gene Ontology, GO_0061525)
medullary reticular formation development: PHOX2B
  The process whose specific outcome is the progression of the medullary reticular formation over time, from its formation to the mature structure. The medullary reticular formation is a series of brain nuclei located in the medulla oblongata. (Gene Ontology, GO_0021723)
cut metabolic process: DIS3, EXOSC10, EXOSC2, EXOSC3
  The chemical reactions and pathways involving cryptic unstable transcripts (CUTs), which are transcribed from intergenic regions. Many intergenic regions are heavily transcribed, but the transcripts are rarely detected due to rapid degradation by the nuclear exosome. (Gene Ontology, GO_0071043)
threonine metabolic process: GCAT, PHGDH, SDS, SDSL, THNSL1, THNSL2
  The chemical reactions and pathways involving threonine (2-amino-3-hydroxybutyric acid), a polar, uncharged, essential amino acid found in peptide linkage in proteins. (Gene Ontology, GO_0006566)
tendon sheath development: MKX
  The process whose specific outcome is the progression of a tendon sheath over time, from its formation to the mature structure. A tendon sheath is a layer of membrane around a tendon. It permits the tendon to move. (Gene Ontology, GO_0002932)
farnesol metabolic process: AKR1B10, AKR1C3
  The chemical reactions and pathways involving the sesquiterpenoid alcohol farnesol, 3,7,11-trimethyl-2,6,10,dodecatrien-1-ol. (Gene Ontology, GO_0016487)
oxalate metabolic process: HOGA1
  The chemical reactions and pathways involving oxalate, the organic acid ethanedioate. (Gene Ontology, GO_0033609)
cocaine metabolic process: BCHE
  The chemical reactions and pathways involving cocaine, an alkaloid obtained from the dried leaves of the shrub Erythroxylon coca. It is a cerebral stimulant and narcotic. (Gene Ontology, GO_0050783)
negative regulation of apolipoprotein binding: MAPK3
  Any process that stops, prevents or reduces the frequency, rate or extent of apolipoprotein binding. (Gene Ontology, GO_2000657)
negative regulation of mesonephros development: BMP4, GATA3, GREM1, HNF1B, SIX1, TACSTD2
  Any process that decreases the rate, frequency or extent of mesonephros development. Mesonephros development is the process whose specific outcome is the progression of the mesonephros over time, from its formation to the mature structure. The mesonephros is an organ that filters the blood and excretes the end products of body metabolism in the form of urine. (Gene Ontology, GO_0061218)
heart valve development: GJA5, PITX2, SHOX2, SOX9, TBX20
  The progression of a heart valve over time, from its formation to the mature structure. A heart valve is a structure that restricts the flow of blood to different regions of the heart and forms from an endocardial cushion. (Gene Ontology, GO_0003170)
pulmonary myocardium development: NKX2-5, PITX2, SEMA3C
  The progression of the pulmonary myocardium over time, from its initial formation to the mature structure. The pulmonary myocardium is the myocardial tissue present in the pulmonary vein. (Gene Ontology, GO_0003350)
olfactory learning: DRD4, GRIN1
  Any process in an organism in which a relatively long-lasting adaptive behavioral change occurs in response to (repeated) exposure to an olfactory cue. (Gene Ontology, GO_0008355)
alveolar primary septum development: STRA6
  The progression of a primary alveolar septum over time, from its formation to the mature structure. A primary alveolar septum is a specialized epithelium that surrounds the saccule as it forms. (Gene Ontology, GO_0061143)
l-alanine metabolic process: AGXT, AGXT2, GPT, GPT2
  The chemical reactions and pathways involving L-alanine, the L-enantiomer of 2-aminopropanoic acid, i.e. (2S)-2-aminopropanoic acid. (Gene Ontology, GO_0042851)
metanephric capsule development: FOXD1
  The process whose specific outcome is the progression of the metanephric capsule over time, from its formation to the mature structure. The metanephric capsule is the tough fibrous layer surrounding the metanephros, covered in a thick layer of perinephric adipose tissue. It provides some protection from trauma and damage. (Gene Ontology, GO_0072213)
renal inner medulla development: CTNNB1, WNT7B
  The process whose specific outcome is the progression of the renal inner medulla over time, from its formation to the mature structure. The renal inner medulla is unique to mammalian kidneys and is the innermost region of the mammalian kidney. (Gene Ontology, GO_0072053)
parallel actin filament bundle assembly: ESPN, USH1C
  Assembly of actin filament bundles in which the filaments are tightly packed (approximately 10-20 nm apart) and oriented with the same polarity. (Gene Ontology, GO_0030046)
